Gene list: triglyceride metabolic process (GO:0006641)
Species: Saccharomyces cerevisiae
Database: YeastEnrichr library GO Biological Process 2018
Set type: genes annotated to a Gene Ontology biological process

Genes (14):
- LPX1 (triglyceride lipase)
- PAH1 (phosphatidate phosphatase PAH1)
- YPR147C (bifunctional triacylglycerol lipase/ester hydrolase)
- TGL5 (triacylglycerol lipase)
- LRO1 (phospholipid:diacylglycerol acyltransferase)
- MGL2 (putative carboxylic ester hydrolase)
- DGA1 (diacylglycerol O-acyltransferase)
- GUT1 (glycerol kinase)
- SAH1 (adenosylhomocysteinase)
- TGL2 (triglyceride lipase)
- AYR1 (acylglycerone-phosphate reductase)
- TGL4 (triacylglycerol lipase)
- YJU3 (acylglycerol lipase)
- TGL3 (bifunctional triglyceride lipase/lysophosphatidylethanolamine acyltransferase)
